regulation of leukocyte degranulation
Homo sapiens, Harmonizome dataset GO Biological Process Annotations 2023

Any process that modulates the frequency, rate, or extent of leukocyte degranulation. (Gene Ontology, GO_0043300)

Link: http://amigo.geneontology.org/amigo/term/GO_0043300
Set type: biological process
Association: gene-biological process associations from curated gene annotations
Measurement: association by literature curation

Genes (8):
ADGRE2, FER, FERRY3, FES, LYN, STXBP2, SYK, UNC13D
